Organism: Homo sapiens
Source: Harmonizome dataset GO Cellular Component Annotations 2025
Set type: cellular component
Association: gene-cellular component associations from curated gene annotations
Measurement: association by literature curation

Genes (26):
KAT2A, SUPT20HL1, PAAF1, USP22, TAF9, TAF6L, TADA2A, SUPT20H, TADA3, ENY2, SUPT20HL2, SGF29, ATXN7, TAF5L, TRRAP, SUPT3H, TADA1, ATXN7L3, TAF5, SF3B5, SUPT7L, TAF10, TAF12, TADA2B, KAT2B,
SF3B3

Gene list: SAGA complex
A SAGA-type histone acetyltransferase complex that contains Spt8 (in budding yeast) or a homolog thereof; additional polypeptides include Spt group, consisting of Spt7, Spt3, and Spt20/Ada5, which interact with the TATA-binding protein (TBP); the Ada group, consisting of Ada1, Ada2, Ada3, Ada4/Gcn5, and Ada5/Spt20, which is functionally linked to the nucleosomal HAT activity; Tra1, an ATM/PI-3 kinase-related protein that targets DNA-bound activators for recruitment to promoters; the TBP-associated factor (TAF) proteins, consisting of Taf5, Taf6, Taf9, Taf10, and Taf12, which mediate nucleosomal HAT activity and are thought to help recruit the basal transcription machinery. (Gene Ontology, GO_0000124)
Link: http://amigo.geneontology.org/amigo/term/GO:0000124
